Therapeutic Target Database, clinical trial target

Drugs by highest clinical status
Phase 2: ISIS-HBV; AB-729
Phase 1/2: ARO-HBV

Class: mRNA target
Synonyms: mRNA of HBV protein
Target: Hepatitis B virus messenger RNA (HBV mRNA)
